# GOCC_IMMUNOLOGICAL_SYNAPSE

Organism: Mus musculus
Source: MSigDB 2026.2.Mm, GO cellular component

immunological synapse

Members (53):
- Cd37 (CD37 antigen)
- Nedd9 (neural precursor cell expressed, developmentally down-regulated gene 9)
- Dusp3 (dual specificity phosphatase 3 (vaccinia virus phosphatase VH1-related))
- Card11 (caspase recruitment domain family, member 11)
- Myh9 (myosin, heavy polypeptide 9, non-muscle)
- Cracr2a (calcium release activated channel regulator 2A)
- Vav3 (vav guanine nucleotide exchange factor 3)
- Fyb2 (FYN binding protein 2)
- Cd28 (CD28 antigen)
- Cd53 (CD53 antigen)
- Havcr2 (hepatitis A virus cellular receptor 2)
- Bcl10 (B cell leukemia/lymphoma 10)
- Skap1 (src family associated phosphoprotein 1)
- Dlg1 (discs large MAGUK scaffold protein 1)
- Prkar1a (protein kinase, cAMP dependent regulatory, type I, alpha)
- Cd3e (CD3 antigen, epsilon polypeptide)
- Trbv26 (T cell receptor beta, variable 26)
- Cd6 (CD6 antigen)
- Ptprj (protein tyrosine phosphatase receptor type J)
- Prf1 (perforin 1 (pore forming protein))
- Stx11 (syntaxin 11)
- Itgal (integrin alpha L)
- Socs6 (suppressor of cytokine signaling 6)
- Coro1a (coronin, actin binding protein 1A)
- Nptn (neuroplastin)
- Lgals3 (lectin, galactose binding, soluble 3)
- Atp2b1 (ATPase, Ca++ transporting, plasma membrane 1)
- Cacfd1 (calcium channel flower domain containing 1)
- Pdcd6ip (programmed cell death 6 interacting protein)
- Scimp (SLP adaptor and CSK interacting membrane protein)
- Stoml2 (stomatin (Epb7.2)-like 2)
- Vamp8 (vesicle-associated membrane protein 8)
- Zap70 (zeta-chain (TCR) associated protein kinase)
- Ezr (ezrin)
- Alcam (activated leukocyte cell adhesion molecule)
- Arhgdia (Rho GDP dissociation inhibitor alpha)
- Crtam (cytotoxic and regulatory T cell molecule)
- Il4i1 (interleukin 4 induced 1)
- Stx7 (syntaxin 7)
- Carmil2 (capping protein regulator and myosin 1 linker 2)
- Snx27 (sorting nexin family member 27)
- Snap23 (synaptosomal-associated protein 23)
- Scrib (scribbled planar cell polarity)
- Lck (lck proto-oncogene, Src family tyrosine kinase)
- Icam1 (intercellular adhesion molecule 1)
- Prkcq (protein kinase C, theta)
- Calhm6 (calcium homeostasis modulator family member 6)
- Cd81 (CD81 antigen)
- H2-Eb2 (histocompatibility 2, class II antigen E beta2)
- Lat (linker for activation of T cells)
- Rhoh (ras homolog family member H)
- H2-Eb1 (histocompatibility 2, class II antigen E beta)
- Stxbp2 (syntaxin binding protein 2)

Exact source: GO:0001772
